Organism: Homo sapiens
Source: Harmonizome dataset HMDB Metabolites of Enzymes
Set type: metabolite
Association: protein-metabolite associations by manual literature curation
Measurement: association by literature curation

Genes (77):
- PLSCR1 (phospholipid scramblase 1)
- LYPLA2 (lysophospholipase 2)
- CEPT1 (choline/ethanolamine phosphotransferase 1)
- PLA2G12A (phospholipase A2 group XIIA)
- PLSCR3 (phospholipid scramblase 3)
- LRAT (lecithin retinol acyltransferase)
- PLA2G4A (phospholipase A2 group IVA)
- SCGB1A1 (secretoglobin family 1A member 1)
- ABCB4 (ATP binding cassette subfamily B member 4)
- PLA2G4B (phospholipase A2 group IVB)
- PLA2G15 (phospholipase A2 group XV)
- APOA5 (apolipoprotein A5)
- PITPNM1 (phosphatidylinositol transfer protein membrane associated 1)
- LPCAT3 (lysophosphatidylcholine acyltransferase 3)
- PLA2G4E (phospholipase A2 group IVE)
- PLA2G2E (phospholipase A2 group IIE)
- PLA2G4D (phospholipase A2 group IVD)
- PLD3 (phospholipase D family member 3)
- ATP8B3 (ATPase phospholipid transporting 8B3)
- ATP11B (ATPase phospholipid transporting 11B (putative))
- PLA2G5 (phospholipase A2 group V)
- PLA2G1B (phospholipase A2 group IB)
- PLB1 (phospholipase B1)
- PLA2G3 (phospholipase A2 group III)
- CHKA (choline kinase alpha)
- PITPNB (phosphatidylinositol transfer protein beta)
- PLCD3 (phospholipase C delta 3)
- PEBP4 (phosphatidylethanolamine binding protein 4)
- LPCAT2 (lysophosphatidylcholine acyltransferase 2)
- PLA2G4F (phospholipase A2 group IVF)
- PLA2G4C (phospholipase A2 group IVC)
- ATP8A1 (ATPase phospholipid transporting 8A1)
- ATP10B (ATPase phospholipid transporting 10B (putative))
- SGMS2 (sphingomyelin synthase 2)
- PLA2G2A (phospholipase A2 group IIA)
- PLD6 (phospholipase D family member 6)
- LCAT (lecithin-cholesterol acyltransferase)
- PLA2G6 (phospholipase A2 group VI)
- PLD1 (phospholipase D1)
- PITPNM2 (phosphatidylinositol transfer protein membrane associated 2)
- ARFGAP1 (ARF GTPase activating protein 1)
- ATP11C (ATPase phospholipid transporting 11C (ATP11C blood group))
- PCYT1B (phosphate cytidylyltransferase 1B, choline)
- PNPLA6 (patatin like domain 6, lysophospholipase)
- ATP10D (ATPase phospholipid transporting 10D (putative))
- PLTP (phospholipid transfer protein)
- PLA2G12B (phospholipase A2 group XIIB)
- PEMT (phosphatidylethanolamine N-methyltransferase)
- PITPNM3 (PITPNM family member 3)
- PLSCR4 (phospholipid scramblase 4)
- CHPT1 (choline phosphotransferase 1)
- PEBP1 (phosphatidylethanolamine binding protein 1)
- SGMS1 (sphingomyelin synthase 1)
- PLA2G2D (phospholipase A2 group IID)
- ATP8A2 (ATPase phospholipid transporting 8A2)
- CLC (Charcot-Leyden crystal galectin)
- MOGAT2 (monoacylglycerol O-acyltransferase 2)
- PITPNA (phosphatidylinositol transfer protein alpha)
- LPCAT1 (lysophosphatidylcholine acyltransferase 1)
- PCTP (phosphatidylcholine transfer protein)
- ATP8B1 (ATPase phospholipid transporting 8B1)
- PLSCR5 (phospholipid scramblase family member 5)
- PLSCR2 (phospholipid scramblase 2)
- ATP8B2 (ATPase phospholipid transporting 8B2)
- PLD4 (phospholipase D family member 4)
- BDH1 (3-hydroxybutyrate dehydrogenase 1)
- PCYT1A (phosphate cytidylyltransferase 1A, choline)
- PTDSS1 (phosphatidylserine synthase 1)
- ATP11A (ATPase phospholipid transporting 11A)
- PLA2G10 (phospholipase A2 group X)
- LYPLA1 (lysophospholipase 1)
- PLD2 (phospholipase D2)
- PLA2G2F (phospholipase A2 group IIF)
- ATP9A (ATPase phospholipid transporting 9A)
- ATP10A (ATPase phospholipid transporting 10A (putative))
- ATP8B4 (ATPase phospholipid transporting 8B4 (putative))
- PLA2G2C (phospholipase A2 group IIC)

Gene set: PC(24:1(15Z)/24:1(15Z))
Link: http://www.hmdb.ca/metabolites/HMDB08816
